GO term: lipid metabolic process
Species: Aspergillus nidulans FGSC A4
Database: Gene Ontology annotations
Description: The chemical reactions and pathways involving lipids, compounds soluble in an organic solvent but not, or sparingly, in an aqueous solvent. Includes fatty acids; neutral fats, other fatty-acid esters, and soaps; long-chain (fatty) alcohols and waxes; sphingoids and other long-chain bases; glycolipids, phospholipids and sphingolipids; and carotenes, polyprenols, sterols, terpenes and other isoprenoids.
Identifier: GO:0006629
Synonyms: lipid metabolism
Parent terms: is a primary metabolic process
Child terms with annotated genes: fatty acid metabolic process (187); neutral lipid metabolic process (22); phospholipid metabolic process (129); sphingolipid metabolic process (39); isoprenoid metabolic process (55); steroid metabolic process (54); lipid biosynthetic process (277); lipid catabolic process (129); lipid modification (61); glycerolipid metabolic process (120); fatty acid derivative metabolic process (10); liposaccharide metabolic process (37)
Aspect: biological process
Further genes annotated only to more specific terms: 443
Evidence codes: IBA biological aspect of ancestor; IEA electronic annotation

Genes annotated directly (1):
- ANIA_04592 (fatty acid desaturase): involved in, IBA; IEA

Genes annotated directly: involved in, IEA (50):
alnF, AN0408, AN5812, ANIA_00137, ANIA_00206, ANIA_00484, ANIA_00664, ANIA_00918, ANIA_00925, ANIA_00963, ANIA_01037, ANIA_01103, ANIA_01330, ANIA_01482, ANIA_01572, ANIA_01713, ANIA_01798, ANIA_01855, ANIA_01968, ANIA_02145, ANIA_02257, ANIA_02708, ANIA_02947, ANIA_03318, ANIA_03636,
ANIA_03841, ANIA_04071, ANIA_04135, ANIA_04405, ANIA_04684, ANIA_04992, ANIA_05283, ANIA_05402, ANIA_05777, ANIA_06382, ANIA_06731, ANIA_07204, ANIA_07970, ANIA_08046, ANIA_08743, ANIA_08808, ANIA_08812, ANIA_09241, ANIA_10605, ANIA_10629, ANIA_10747, atg15, nte1, phoC, pld3

Genes annotated directly: involved in, IBA (9):
- ANIA_03751 (uncharacterized protein)
- ANIA_00325 (putative alpha/beta hydrolase)
- ANIA_09410 (lipase ROG1 family protein)
- ANIA_03084 (lipase ROG1 family protein)
- ANIA_07404 (alpha/beta fold hydrolase)
- ANIA_04083 (alpha/beta fold hydrolase)
- ANIA_00605 (phosphatidate phosphatase App1 family protein)
- ANIA_10714 (phosphatidate phosphatase App1 family protein)
- ANIA_09106 (triglyceride lipase)
